Transcription factor: ZNF454 (zinc finger protein 454)
Species: Homo sapiens
Database: ChEA3 tissue library, muscle
Content: genes co-expressed with the factor in samples of this tissue

Co-expressed genes (300):
RPL37P2, PLPP5, RP3-522P13.1, RPL31P28, RP11-291H24.1, EEF1A1P27, RPS10P16, LY96, SEC62, C8orf48, FRG1JP, RPS4XP11, FKBP11, AC093166.4, AC027612.6, DYNLL1, ARL3, RP11-114H23.3, RP11-483K5.2, RFC1, FRG1CP, SRP19, CFAP36, NRBF2, RPL17P41,
RPL10AP3, AC005262.4, CENPS, PPIL4, RPL23AP73, RPL30P12, CFAP300, ATP6V0E1, FRG1BP, HNMT, NUCB2, RP11-115A15.2, CTB-2L9.1, TMEM14A, MSL3B, DYNLT3, PPIAP25, RPS26P28, RPL17P2, RP11-402P6.6, RP11-331N16.1, RP11-244N20.7, JKAMP, PSMG2, RPL36AP40,
RPS27L, RPS2P28, DERL2, CTA-440B3.1, RP3-406A7.3, RP3-476K8.4, CTC-425K20.1, RP11-318C24.1, MYL6P3, RPS24P13, TMEM35B, TRIQK, CASP6, PDCL, RP11-353H3.1, GTF2H1, CKLF, AC136612.1, COX7A2L, IFT43, IQCK, TMEM267, RP11-731J8.1, PFDN4, RP11-302I18.1,
RPL5P33, CMKLR2, RP11-543B16.1, LCA5, UFM1, OSTC, AC016712.2, CH17-13I23.3, SDAD1, RP11-220D10.1, RP11-732A19.1, TMEM216, LRRC75A, ELOBP2, TMEM243, RP11-454H13.1, CNIH1, RP11-621K7.1, SERF2, RP5-882O7.4, RP11-77G22.2, RPL18AP15, RP11-360D2.2, RPS12, RP4-612B15.2,
RP11-471B18.1, RP1-278E11.3, DAD1, YAE1, CFAP96, RPL21P67, CSTA, TMA16, RP11-302B13.1, IFT52, NDUFC2-KCTD14, RP11-157G21.2, RPL26L1, MAGOHB, TTC8, NMI, HSF2BP, TMSB10P2, RP11-458F8.3, AC093716.1, RPL15P1, RPL23AP38, COMMD6, VEPH1, RPL21P110,
KIAA1586, ALG5, CTD-2349P21.1, RSU1, RP11-214O14.1, RPS19, RPL21P107, RPL32P29, RP11-244J10.1, RP11-734C14.2, RP11-624L12.1, ZBTB8OSP2, DUSP11, FTLP8, PIERCE2, PPIAP6, MED31, VPS4B, TRMT112P6, ARL13B, RP11-267M23.6, RP11-289K10.1, SAMD15, FANK1, EXOSC1,
SCFD1, RPS23, GLT8D2, CTD-2287O16.1, DTWD1, RPL34, EPYC, MBIP, NACA2, RP5-1174J21.2, FAM114A1, RBM43, RP11-235D19.2, FAM133DP, ATG3, OSTCP1, RP11-587D21.1, RP11-476M19.1, RP3-455J7.3, ZNF830, CENPS-CORT, AC093106.6, RPL21P106, RP11-459A10.1, METTL18,
TXNP6, NACA3P, RWDD2A, RPL29P30, TMSB4X, RP11-432F4.2, NIFK, OSCP1, PPIL3, ARFIP1, RP11-118B18.3, CCDC82, RPS18P9, C14orf119, TXNDC9, CD9, CCDC42, RPS27P23, RPL19P21, DCTN6, RP11-106M7.4, TAF12, RP1-182O16.1, RPL12P1, AC023449.2,
RPL21P17, RPL18AP3, CFDP1, RPL23AP83, RPL34P18, AP000281.1, RP11-452N17.1, RP11-692N5.2, RP11-48B14.1, FICD, RPL6P27, CHMP5, RPL7P45, RPL21P4, CTB-1048E9.7, PHAX, MAGEH1, SF3B6, IFT20, SDF2, SEC61G, AC104308.2, RP11-570G20.1, PDCD10, RPL31P3,
RP11-57C19.2, SLC66A1LP, RPS24P18, RP11-383G10.3, CIMAP1C, RPL35P9, DTD2, EAPP, RPL3P4, RP11-389O22.4, NPC2, EEF1E1, DGUOK, AC016739.2, CDK7, ATOX1, RPS16P8, RPL36AL, COX6B1P4, IFT25, RPL35A, RP1-102E24.1, RP11-163G10.2, TRMT112, SPESP1,
DNAJC19P9, YIPF5, RPS15AP18, ARL1, RP11-267J23.1, TMEM17, RP11-62H7.2, RPL21P43, RPL3P8, COMMD2, TVP23C, RPL5P20, FAM229B, MRPS36P1, ADPRM, AC005229.7, IFT74, RPS26P55, CTB-88F18.3, FTLP3, POGLUT1, MESD, RP11-399N22.3, ANKRD49, RP1-40G4P.1,
RP11-40H20.5, CD58, RP11-133K1.1, RP11-690D19.1, RP11-120J4.1, COX6CP5, RP11-256K7.1, TVP23B, RPLP2P1, RP5-862P8.3, RPL31P11, RPL5P8, RP5-1118D24.2, RP4-545C24.5, RP11-496H15.2, POP5, RP11-159H3.1, RPL3P7, RPL41, DYNLL1P3, FKBP7, TIMM10B, DCAF13, OST4, RPS27AP3
